Structure: ABplppappp
Species: Caenorhabditis elegans
Database: WormBase anatomy annotations
Description: embryonic cell
Identifier: WBbt:0005869
Parent terms: is a embryonic cell

Genes expressed here (7):
- ceh-41 (Homeobox domain-containing protein): WBPaper00040986
- egl-18 (Putative transcription factor egl-18): WBPaper00004833
- elt-6 (Transcription factor elt-6): WBPaper00004833
- hcp-3 (Histone H3-like centromeric protein hcp-3): uncertain, WBPaper00005281
- myrf-2 (Myelin regulatory factor homolog 2, N-terminal): WBPaper00040986
- ten-1 (EGF-like domain-containing protein;Teneurin-1;Tox-GHH domain-containing protein): WBPaper00025239
- zip-8 (bZIP transcription factor 8): WBPaper00040986
